Organism: Homo sapiens
Source: miEAA, MNDR precursor

microRNAs (419):
hsa-mir-22, hsa-mir-184, hsa-mir-494, hsa-mir-650, hsa-mir-221, hsa-mir-32, hsa-mir-614, hsa-mir-675, hsa-mir-1207, hsa-mir-505, hsa-mir-372, hsa-mir-520g, hsa-mir-19b-2, hsa-mir-600, hsa-mir-147b, hsa-mir-378e, hsa-mir-148b, hsa-mir-376b, hsa-mir-933, hsa-mir-1179, hsa-mir-3196, hsa-mir-508, hsa-mir-144, hsa-mir-106a, hsa-mir-26b,
hsa-mir-335, hsa-mir-452, hsa-mir-518c, hsa-mir-513b, hsa-mir-411, hsa-mir-186, hsa-mir-489, hsa-mir-506, hsa-mir-384, hsa-mir-298, hsa-mir-1258, hsa-mir-23b, hsa-mir-302a, hsa-mir-1471, hsa-mir-1322, hsa-mir-484, hsa-mir-34b, hsa-mir-1246, hsa-mir-374a, hsa-mir-557, hsa-mir-30d, hsa-mir-381, hsa-mir-663b, hsa-mir-95, hsa-mir-590,
hsa-mir-449b, hsa-mir-337, hsa-mir-374b, hsa-mir-1202, hsa-mir-345, hsa-mir-325, hsa-mir-640, hsa-mir-365b, hsa-mir-98, hsa-mir-1469, hsa-mir-301a, hsa-mir-15b, hsa-mir-432, hsa-mir-545, hsa-mir-632, hsa-mir-302e, hsa-mir-526b, hsa-mir-339, hsa-mir-552, hsa-mir-382, hsa-mir-629, hsa-mir-1249, hsa-mir-208a, hsa-mir-520d, hsa-mir-501,
hsa-mir-217, hsa-let-7e, hsa-mir-548b, hsa-mir-424, hsa-mir-125a, hsa-mir-224, hsa-mir-409, hsa-mir-599, hsa-mir-328, hsa-mir-143, hsa-mir-320e, hsa-mir-527, hsa-mir-603, hsa-mir-605, hsa-mir-760, hsa-mir-1260a, hsa-mir-615, hsa-mir-297, hsa-mir-191, hsa-mir-611, hsa-mir-195, hsa-mir-146b, hsa-mir-103a-1, hsa-mir-212, hsa-mir-1228,
hsa-mir-302d, hsa-mir-421, hsa-mir-122, hsa-mir-619, hsa-mir-642a, hsa-mir-147a, hsa-mir-210, hsa-mir-935, hsa-mir-151b, hsa-mir-27b, hsa-mir-1290, hsa-mir-708, hsa-mir-589, hsa-mir-577, hsa-mir-21, hsa-mir-4306, hsa-mir-503, hsa-mir-765, hsa-mir-19a, hsa-mir-367, hsa-mir-637, hsa-mir-19b-1, hsa-mir-493, hsa-mir-130a, hsa-mir-423,
hsa-mir-1915, hsa-mir-200c, hsa-mir-592, hsa-mir-28, hsa-mir-23a, hsa-mir-346, hsa-mir-369, hsa-mir-1296, hsa-mir-602, hsa-mir-100, hsa-mir-422a, hsa-mir-1287, hsa-mir-544a, hsa-mir-132, hsa-mir-365a, hsa-mir-1183, hsa-mir-34c, hsa-mir-135b, hsa-mir-324, hsa-mir-502, hsa-mir-216b, hsa-mir-30a, hsa-mir-183, hsa-mir-206, hsa-mir-378h,
hsa-mir-370, hsa-mir-373, hsa-mir-511, hsa-mir-583, hsa-mir-379, hsa-mir-944, hsa-mir-510, hsa-mir-200b, hsa-mir-454, hsa-mir-145, hsa-mir-519d, hsa-mir-1303, hsa-mir-296, hsa-mir-181d, hsa-mir-1305, hsa-mir-551a, hsa-mir-659, hsa-mir-361, hsa-mir-140, hsa-mir-499a, hsa-mir-326, hsa-mir-302f, hsa-mir-130b, hsa-mir-202, hsa-mir-1234,
hsa-mir-371a, hsa-mir-885, hsa-mir-490, hsa-mir-362, hsa-mir-376c, hsa-mir-492, hsa-mir-574, hsa-let-7i, hsa-let-7c, hsa-mir-542, hsa-mir-1293, hsa-mir-487a, hsa-mir-204, hsa-mir-15a, hsa-mir-150, hsa-mir-378b, hsa-mir-1180, hsa-mir-449a, hsa-mir-3151, hsa-mir-223, hsa-mir-612, hsa-mir-658, hsa-mir-498, hsa-mir-519c, hsa-mir-520e,
hsa-mir-1247, hsa-mir-106b, hsa-mir-141, hsa-mir-2861, hsa-mir-136, hsa-mir-378c, hsa-mir-18a, hsa-mir-601, hsa-mir-582, hsa-mir-518b, hsa-mir-181c, hsa-mir-1271, hsa-mir-1245b, hsa-mir-520c, hsa-mir-520h, hsa-mir-33a, hsa-mir-617, hsa-mir-938, hsa-mir-671, hsa-mir-491, hsa-mir-593, hsa-mir-591, hsa-mir-190b, hsa-mir-1231, hsa-mir-638,
hsa-mir-1266, hsa-mir-99a, hsa-mir-539, hsa-mir-518f, hsa-mir-758, hsa-mir-627, hsa-mir-214, hsa-mir-323b, hsa-mir-363, hsa-mir-196b, hsa-mir-451b, hsa-mir-572, hsa-mir-641, hsa-mir-302b, hsa-mir-1827, hsa-mir-654, hsa-mir-517a, hsa-mir-455, hsa-mir-657, hsa-mir-302c, hsa-mir-3163, hsa-mir-518e, hsa-mir-193b, hsa-mir-187, hsa-mir-942,
hsa-mir-873, hsa-mir-448, hsa-mir-137, hsa-mir-711, hsa-mir-497, hsa-mir-769, hsa-mir-575, hsa-mir-628, hsa-mir-2110, hsa-mir-532, hsa-mir-520b, hsa-mir-205, hsa-mir-1227, hsa-mir-633, hsa-mir-1301, hsa-mir-33b, hsa-mir-425, hsa-mir-500a, hsa-mir-668, hsa-mir-433, hsa-mir-3148, hsa-mir-450b, hsa-mir-451a, hsa-mir-378a, hsa-mir-30b,
hsa-let-7d, hsa-mir-190a, hsa-mir-564, hsa-mir-152, hsa-mir-569, hsa-mir-1229, hsa-mir-20b, hsa-mir-192, hsa-mir-431, hsa-mir-520f, hsa-mir-198, hsa-mir-299, hsa-mir-487b, hsa-mir-342, hsa-mir-185, hsa-mir-1297, hsa-mir-1236, hsa-mir-18b, hsa-mir-126, hsa-mir-99b, hsa-mir-767, hsa-mir-34a, hsa-mir-331, hsa-mir-1256, hsa-mir-513c,
hsa-mir-507, hsa-mir-27a, hsa-mir-1275, hsa-mir-215, hsa-mir-488, hsa-mir-522, hsa-mir-96, hsa-mir-200a, hsa-mir-500b, hsa-mir-525, hsa-mir-636, hsa-mir-410, hsa-mir-301b, hsa-mir-517c, hsa-mir-31, hsa-mir-188, hsa-mir-1273c, hsa-mir-647, hsa-mir-635, hsa-mir-570, hsa-let-7b, hsa-mir-151a, hsa-mir-2355, hsa-let-7g, hsa-mir-642b,
hsa-mir-744, hsa-mir-662, hsa-mir-616, hsa-mir-567, hsa-mir-524, hsa-mir-661, hsa-mir-20a, hsa-mir-766, hsa-mir-596, hsa-mir-300, hsa-mir-624, hsa-mir-595, hsa-mir-182, hsa-mir-621, hsa-mir-874, hsa-mir-3940, hsa-mir-495, hsa-mir-646, hsa-mir-584, hsa-mir-155, hsa-mir-485, hsa-mir-499b, hsa-mir-103a-2, hsa-mir-10b, hsa-mir-571,
hsa-mir-199b, hsa-mir-1181, hsa-mir-148a, hsa-mir-197, hsa-mir-598, hsa-mir-1245a, hsa-mir-127, hsa-mir-1299, hsa-mir-1323, hsa-mir-544b, hsa-mir-1224, hsa-mir-330, hsa-mir-199a-2, hsa-mir-146a, hsa-mir-922, hsa-mir-211, hsa-mir-378f, hsa-mir-154, hsa-mir-134, hsa-mir-383, hsa-mir-429, hsa-mir-660, hsa-mir-142, hsa-mir-199a-1, hsa-mir-222,
hsa-mir-1286, hsa-mir-25, hsa-mir-17, hsa-mir-625, hsa-mir-523, hsa-mir-139, hsa-mir-449c, hsa-mir-3186, hsa-mir-92b, hsa-mir-378g, hsa-mir-378i, hsa-mir-107, hsa-mir-320a, hsa-mir-504, hsa-mir-561, hsa-mir-4257, hsa-mir-10a, hsa-mir-520a, hsa-mir-93, hsa-mir-519e, hsa-mir-193a, hsa-mir-610, hsa-mir-208b, hsa-mir-608, hsa-mir-663a,
hsa-mir-216a, hsa-mir-655, hsa-mir-548c, hsa-mir-652, hsa-mir-483, hsa-mir-323a, hsa-mir-519b, hsa-mir-1909, hsa-mir-338, hsa-mir-377, hsa-mir-340, hsa-mir-630, hsa-mir-29a, hsa-mir-718, hsa-mir-622, hsa-mir-29c, hsa-mir-149, hsa-mir-648, hsa-mir-30e

microRNA set: Muscular disorders atrophic
